Organism: Homo sapiens
Source: miEAA, GO Annotations indirect mature

microRNAs (19):
hsa-miR-1183 hsa-miR-4693-5p hsa-miR-501-5p hsa-miR-150-5p hsa-miR-155-5p hsa-miR-450a-5p hsa-miR-145-5p hsa-miR-615-3p hsa-miR-203a-3p hsa-miR-146a-5p hsa-miR-7158-3p hsa-miR-5009-3p hsa-miR-203b-3p hsa-miR-500a-5p hsa-miR-605-5p hsa-miR-34a-5p hsa-miR-653-5p hsa-miR-140-5p hsa-miR-223-3p

microRNA set: negative regulation of mesenchymal to epithelial transition involved in metanephros morphogenesis (GO:0003340)
